hepatocyte proliferation (GO:0072574)
Danio rerio, FishEnrichr library GO Biological Process GeneRIF Predicted zscore

Set type: genes predicted for the term from their co-expression with genes already linked to it

Genes (79):
acvrl1, ascl1a, barx1, bcl2a, cisha, cldn5a, cnbpb, creb3l2, crip2, ctsk, cxcl18b, ddit3, dla, dlx1a, dlx2a, dlx5a, e2f1, ednraa, egfra, egr1, eif1axb, elocb, enpp1, entpd1, fosab,
fosl2, foxc1b, fzd2, gadd45ab, gbx2, hapln1a, havcr1, hes1, hey1, ifi30a, igf2b, il4r.1, irf8, jdp2b, lyn, m6pr, mafba, mcamb, mdka, mmp14b, mpeg1.1, msna, pax9, pdgfrb, pgrmc1,
pmaip1, pmm2, ptbp1a, ptpn6, rab1ab, rgs2, rhoaa, rpl22, rpl36, rps19, sdc4, selenon, six1b, slc7a7, smad1, socs3a, spry4, srgap2, tbx2a, tcf21, tmsb4x, tnfa, tnfrsf1a, trpv1, uqcrb,
wls, wnt9b, wt1b, xbp1
